Organism: Danio rerio
Source: ZFIN single-gene phenotypes, by affected structure or process
Aspect: biological process

Genes whose perturbation gives this phenotype (1):
- ak2 (adenylate kinase 2): (disrupted) WT + MO1-ak2 ZDB-PUB-081203-30

Further genes annotated to more specific terms (80):
- agtpbp1 (ATP/GTP binding carboxypeptidase 1)
- alas1 (5'-aminolevulinate synthase 1)
- asm
- bcl11ba (BCL11 transcription factor B a)
- cam
- cebp1 (CCAAT/enhancer binding protein (C/EBP) 1)
- cebpa (CCAAT enhancer binding protein alpha)
- chtf18 (CTF18, chromosome transmission fidelity factor 18 homolog (S. cerevisiae))
- csf3r (colony stimulating factor 3 receptor)
- dnmt1 (DNA methyltransferase 1)
- eaf1 (ELL associated factor 1)
- eif2b3 (eukaryotic translation initiation factor 2B subunit gamma)
- eps15l1b (epidermal growth factor receptor pathway substrate 15 like 1b)
- gata1a (GATA binding protein 1a)
- gemin5 (gem nuclear organelle associated protein 5)
- gfi1aa (growth factor independent 1A transcription repressor a)
- ihha (Indian hedgehog signaling molecule a)
- ikzf1 (IKAROS family zinc finger 1 (Ikaros))
- il7r (interleukin 7 receptor)
- irf2bp2a (interferon regulatory factor 2 binding protein 2a)
- jak1 (Janus kinase 1)
- jak3
- jas
- lamtor4 (late endosomal/lysosomal adaptor, MAPK and MTOR activator 4)
- lsm8 (LSM8 homolog, U6 small nuclear RNA associated)
- med12 (mediator complex subunit 12)
- mir142a (microRNA 142a)
- mpx (myeloid-specific peroxidase)
- myb (MYB proto-oncogene, transcription factor)
- naca (nascent polypeptide associated complex subunit alpha)
- nelfb (negative elongation factor complex member B)
- nfil3 (nuclear factor, interleukin 3 regulated)
- nlrc3l (NLR family, CARD domain containing 3-like)
- plcg1 (phospholipase C, gamma 1)
- prkdc (protein kinase, DNA-activated, catalytic subunit)
- prpf8 (pre-mRNA processing factor 8)
- ptch2 (patched 2)
- rag2 (recombination activating gene 2)
- rnf4 (ring finger protein 4)
- rpl22 (ribosomal protein L22)
- rpl22l1 (ribosomal protein L22-like 1)
- rraga (Ras-related GTP binding A)
- runx1 (RUNX family transcription factor 1)
- sbds (SBDS ribosome maturation factor)
- slc39a6 (solute carrier family 39 member 6)
- slc7a7 (solute carrier family 7 member 7)
- snapc3 (small nuclear RNA activating complex, polypeptide 3)
- socs1a (suppressor of cytokine signaling 1a)
- socs1b (suppressor of cytokine signaling 1b)
- socs3a (suppressor of cytokine signaling 3a)
- spi1b (Spi-1 proto-oncogene b)
- tnpo3 (transportin 3)
- top3a (DNA topoisomerase III alpha)
- unm_sm07
- unm_sm1038
- unm_sm1216
- unm_sm1258
- unm_sm1262
- unm_sm1266
- unm_sm1272
- unm_sm1285
- unm_sm1288
- unm_sm1296
- unm_sm1299
- unm_sm1303
- unm_sm1304
- unm_sm1341
- unm_sm1382
- unm_sm1383
- unm_sm1391
- unm_sm1402
- unm_sm1403
- unm_sm1427
- unm_sm1480
- unm_sm625
- unm_sm683
- unm_sm73
- unm_sm86
- upf1 (UPF1 RNA helicase and ATPase)
- zbtb17 (zinc finger and BTB domain containing 17)

Phenotype: leukocyte differentiation
The process in which a relatively unspecialized hemopoietic precursor cell acquires the specialized features of a leukocyte. A leukocyte is an achromatic cell of the myeloid or lymphoid lineages capable of ameboid movement, found in blood or other tissue.
Identifier: GO:0002521
Synonyms: immune cell differentiation; leucocyte differentiation
Parent terms: is a cell differentiation; part of hemopoiesis
Child terms with annotated genes: myeloid leukocyte differentiation (51); mononuclear cell differentiation (40)
